# GO0030346 protein phosphatase 2b binding

Organism: Mus musculus
Source: miEAA, miRWalk GO mature

microRNAs (4):
- mmu-miR-136-5p
- mmu-miR-140-5p
- mmu-miR-340-5p
- mmu-miR-425-5p
